GO term: hydrolase activity, acting on acid anhydrides, in phosphorus-containing anhydrides
Species: Schizosaccharomyces pombe
Database: Gene Ontology annotations
Description: Catalysis of the hydrolysis of any acid anhydride which contains phosphorus.
Identifier: GO:0016818
Parent terms: is a hydrolase activity, acting on acid anhydrides
Child terms with annotated genes: pyrophosphatase activity (375); RNA NAD+-cap (NAD+-forming) hydrolase activity (1)
Aspect: molecular function
Further genes annotated only to more specific terms: 369
Evidence codes: IBA biological aspect of ancestor; IEA electronic annotation; ISS sequence or structural similarity

Genes annotated directly (2):
- fit1 (CoA pyrophosphatase (FIT) family lipid storage protein): enables, ISS; IBA; IEA
- SPOM_SPAC14C4.10C (Nudix family hydrolase): enables, IBA

Genes annotated directly: enables, IEA (4):
chl1 rad15 pcd1 rad8
